activation of MAPK activity
Homo sapiens, miEAA, miRPathDB GO Biological process mature

microRNAs (26):
hsa-miR-101-3p hsa-miR-125a-5p hsa-miR-125b-5p hsa-miR-126-3p hsa-miR-128-3p hsa-miR-130a-3p hsa-miR-132-3p hsa-miR-145-5p hsa-miR-146a-5p hsa-miR-181a-5p hsa-miR-185-5p hsa-miR-195-5p hsa-miR-199a-3p hsa-miR-19a-3p hsa-miR-205-5p hsa-miR-21-5p hsa-miR-214-3p hsa-miR-34a-5p hsa-miR-376c-3p hsa-miR-424-5p hsa-miR-4799-5p hsa-miR-497-5p hsa-miR-7-1-3p hsa-miR-892b hsa-miR-9-3p
hsa-miR-96-5p
